MOLT16
Homo sapiens, Harmonizome dataset CCLE Cell Line Gene CNV Profiles

Set type: cell line
Association: gene-cell line associations by copy number variation of gene across cell lines
Measurement: copy number variation by microarray

High copy number (10):
- ATG7 (autophagy related 7)
- PLCG2 (phospholipase C gamma 2)
- DEFB131A (defensin beta 131A)
- LINC02880 (long independently transcribed non-coding RNA 2880)
- TAS2R39 (taste 2 receptor member 39)
- GOLGA8B (golgin A8 family member B)
- KCTD7 (potassium channel tetramerization domain containing 7)
- ACTG1P4 (actin gamma 1 pseudogene 4)
- AMY2B (amylase alpha 2B)
- SYNPO2 (synaptopodin 2)

Low copy number (81):
CARD8 ATPSCKMT MYOF MAL2 COL4A4 MIR1208 DKK2 SEPTIN9 CCZ1B FAR2P1 THSD7A OR2M3 OR2M4 OR2M2 RWDD1 CHRDL1 USP10 ANK3 MIR1207 RNASE3 MIR1206 MIR1205 RNASE2CP STIL MIR1204
NPSR1 TBC1D32 TARP ADAM12 IFT22 MCTP1 PCAT19 PRSS1 GRIP1 PITPNC1 PRSS2 FAM74A1 RPS2P32 MALSU1 LILRB3 TOMM7 SNORD93 IL6 GPNMB NUP42 LILRA6 CCDC126 CLK2P1 FAM221A LOC100506178
NPVF CYCS GSDME HYCC1 KRT33B STK31 TRA2A FOXD4L5 PALS2 IGF2BP3 NPY ZNF658 KLHL7 OSBPL3 RPL23P8 SP4 PVT1 KLHL7-DT TMEM196 POLR1F MIR3146 TWIST1 FERD3L PRKCA SP8
MTRNR2L6 PRPS1L1 MACC1-AS1 MACC1 ITGB8 SPMIP4
